Organism: Canis lupus familiaris
Source: Gene Ontology annotations
Aspect: molecular function
Evidence codes: IBA biological aspect of ancestor; IEA electronic annotation

Genes annotated directly (3):
- PCMT1: enables, IEA
- PCMTD1: enables, IEA
- PCMTD2: enables, IEA; IBA

GO term: protein-L-isoaspartate (D-aspartate) O-methyltransferase activity
Catalysis of the reaction: S-adenosyl-L-methionine + protein L-beta-aspartate = S-adenosyl-L-homocysteine + protein L-beta-aspartate methyl ester.
Identifier: GO:0004719
Parent terms: is a S-adenosylmethionine-dependent methyltransferase activity; is a protein carboxyl O-methyltransferase activity
